fetal akinesia sequence
Homo sapiens, Harmonizome dataset HPO Gene-Disease Associations

Decreases fetal activity associated with multiple joint contractures, facial anomalies and pulmonary hypoplasia. Ultrasound examination may reveal polyhydramnios, ankylosis, scalp edema, and decreased chest movements (reflecting pulmonary hypoplasia). (Human Phenotype Ontology, HP_0001989)

Link: http://compbio.charite.de/hpoweb/showterm?id=HP:0001989
Set type: phenotype
Association: gene-phenotype associations by mapping disease genes to disease phenotypes
Measurement: association by data aggregation

Genes (8):
- KLHL41 (kelch like family member 41)
- KIF5C (kinesin family member 5C)
- GLE1 (GLE1 RNA export mediator)
- CHRNA1 (cholinergic receptor nicotinic alpha 1 subunit)
- CHRND (cholinergic receptor nicotinic delta subunit)
- CNTN1 (contactin 1)
- TRPV4 (transient receptor potential cation channel subfamily V member 4)
- CHRNG (cholinergic receptor nicotinic gamma subunit)
